Organism: Homo sapiens
Source: Harmonizome dataset HMDB Metabolites of Enzymes
Set type: metabolite
Association: protein-metabolite associations by manual literature curation
Measurement: association by literature curation

Genes (26):
MTTP GPAT3 PNPLA3 CES1 PLIN4 PNLIPRP2 LIPG LIPE PNLIPRP1 LIPF MOGAT2 PNPLA4 MOGAT3 DGAT2 MOGAT1 LIPC PLB1 DGAT1 LPL PNLIPRP3 PNLIP CEL MGLL PNPLA2 P4HB
APOC2

Set: TG(22:5(7Z,10Z,13Z,16Z,19Z)/20:5(5Z,8Z,11Z,14Z,17Z)/22:6(4Z,7Z,10Z,13Z,16Z,19Z))[iso6]
Link: http://www.hmdb.ca/metabolites/HMDB10553
